# regulation of lysosome organization

Organism: Gallus gallus
Source: Gene Ontology annotations
Aspect: biological process
Evidence codes: IEA electronic annotation

Any process that modulates the frequency, rate or extent of lysosome organization.

Genes annotated directly (2):
- MTOR (mechanistic target of rapamycin): involved in, IEA
- TFEB (transcription factor EB): involved in, IEA

Further genes annotated to more specific terms (5):
- MCOLN1 (mucolipin 1)
- FLCN (folliculin)
- FNIP1 (folliculin interacting protein 1)
- A0A8V0ZVA9
- TMEM173 (transmembrane protein 173)

Identifier: GO:1905671
Synonyms: regulation of lysosome organisation
Parent terms: is a regulation of vacuole organization
Regulates: regulates lysosome organization
Child terms with annotated genes: negative regulation of lysosome organization (3); positive regulation of lysosome organization (3)
